sphingosine n-acyltransferase activity
Homo sapiens, Harmonizome dataset GO Molecular Function Annotations 2015

Catalysis of the reaction: acyl-CoA + sphingosine = CoA + N-acylsphingosine. (Gene Ontology, GO_0050291)

Link: http://amigo.geneontology.org/amigo/term/GO:0050291
Set type: molecular function

Genes (7):
CERS3, CERS2, CERS5, CERS6, CERS4, CERS1, TLCD3B
